Organism: Mus musculus
Source: Mouse Genome Informatics, Mammalian Phenotype annotations of single-gene genotypes

Genes whose perturbation gives this phenotype (6):
- Atl1 (atlastin GTPase 1): Atl1<tm1Jfnk>/Atl1<tm1Jfnk> PMID:11685207
- Fmn1 (formin 1): Fmn1<ld-Lsk>/Fmn1<ld-Lsk> PMID:17554679
- Gdap1 (ganglioside-induced differentiation-associated-protein 1): Gdap1<tm1.2Geno>/Gdap1<tm1.2Geno> PMID:25860513
- Pbx4 (pre B cell leukemia homeobox 4): Pbx4<em2Hncs>/Pbx4<em2Hncs> PMID:38230761
- Rspo2 (R-spondin 2): Rspo2<ftls>/Rspo2<ftls> PMID:22610508
- Zic2 (zinc finger protein of the cerebellum 2): Zic2<tm1Jaru>/Zic2<tm1Jaru> PMID:10677508

Further genes annotated to more specific terms (1):
ocd

Phenotype: abnormal autopod rotation
any anomaly in the rotational alignment of the autopods relative to the limbs
Identifier: MP:0014320
Synonyms: abnormal autopod orientation
Parent terms: is a abnormal autopod morphology
Child terms with annotated genes: supination (1)
